Organism: Caenorhabditis elegans
Source: Gene Ontology annotations
Aspect: biological process
Evidence codes: IBA biological aspect of ancestor; IEA electronic annotation; IMP mutant phenotype; ISS sequence or structural similarity

Genes annotated directly (8):
- cif-1 (COP9/Signalosome and eIF3 complex-shared subunit 1): involved in, IBA; IEA
- eif-2Balpha (Translation initiation factor eIF2B subunit alpha): involved in, ISS PMID:27023709
- eif-2Bdelta (Translation initiation factor eIF2B subunit delta): involved in, IMP PMID:18728216; IBA
- eif-2beta (Eukaryotic translation initiation factor 2 subunit 2): involved in, ISS PMID:31836389
- eif-2Bgamma (Translation initiation factor eIF2B subunit gamma): involved in, IBA; ISS PMID:27023709
- eif-3.I (Eukaryotic translation initiation factor 3 subunit I;Serine-threonine kinase receptor-associated protein): involved in, IBA; IEA
- F57B9.3 (RNA helicase): involved in, IBA
- inf-1 (Eukaryotic initiation factor 4A): involved in, IBA

Genes annotated directly: involved in, IEA (10):
- egl-45 (Eukaryotic translation initiation factor 3 subunit A)
- eif-3.B (Eukaryotic translation initiation factor 3 subunit B)
- eif-3.C (Eukaryotic translation initiation factor 3 subunit C)
- eif-3.D (Eukaryotic translation initiation factor 3 subunit D)
- eif-3.E (Eukaryotic translation initiation factor 3 subunit E)
- eif-3.F (Eukaryotic translation initiation factor 3 subunit F)
- eif-3.G (Eukaryotic translation initiation factor 3 subunit G)
- eif-3.H (Eukaryotic translation initiation factor 3 subunit H)
- eif-3.K (Eukaryotic translation initiation factor 3 subunit K)
- eif-3.L (Eukaryotic translation initiation factor 3 subunit L)

Further genes annotated to more specific terms (5):
Y47D3A.21, C11D2.7, eif-2D, C37C3.2, eif-2gamma

GO term: cytoplasmic translational initiation
The process preceding formation of the peptide bond between the first two amino acids of a protein in the cytoplasm. This includes the formation of a complex of the ribosome, mRNA or circRNA, and an initiation complex that contains the first aminoacyl-tRNA.
Identifier: GO:0002183
Parent terms: is a translational initiation; part of cytoplasmic translation
Child terms with annotated genes: formation of translation preinitiation complex (3); formation of cytoplasmic translation initiation complex (13); translation reinitiation (3); cap-dependent translational initiation (1)
